POLR2J2 (Homo sapiens): relations recorded in curated interaction databases

POLR2J2 interacts with APEX1 (BioGRID) [PMID 28986522]; ATPAF2 (BioGRID) [PMID 32296183]; BUB1 (BioGRID) [PMID 33961781]; DUSP3 (BioGRID) [PMID 33961781]; EPS15 (BioGRID) [PMID 33961781]; GPN2 (BioGRID) [PMID 33961781]; HNRNPH1 (BioGRID) [PMID 26760575]; HNRNPL (BioGRID) [PMID 28611215]; LIN28A (IntAct) [PMID 34816099]; MYZAP (BioGRID) [PMID 33961781]; POLR1C (BioGRID) [PMID 32296183]; POLR2C (BioGRID) [PMID 34079125]; POLR2D (BioGRID) [PMID 33961781]; POLR2J (BioGRID) [PMID 33961781]; POLR2L (BioGRID) [PMID 33961781]; POLR2M (BioGRID) [PMID 33961781]; RPAP1 (BioGRID) [PMID 33961781]; RPAP2 (BioGRID) [PMID 33961781]; SATB2 (BioGRID) [PMID 32296183]; SMAD1 (BIND) [PMID 15761153]; TGFBR1 (BIND) [PMID 15761153]; TRAF4 (BioGRID) [PMID 32296183]; TSPYL4 (BioGRID) [PMID 33961781]; TTC23 (BioGRID) [PMID 32296183]; VPS37C (BioGRID) [PMID 32296183].